mmu-miR-29b-3p (part 2 of 2)
Mus musculus, DIANA-TarBase v9

Targets supported by HITS-CLIP, continued:
Robo4, Rars2, Chd7, Jmjd6, Numb, Gimap3, Cplane1, Firrm, Pskh1, Insig2, Ext1, Syvn1, Prrg3, Lhfpl2, Cchcr1, Otulinl, Agl, Tet3, Gbp5, Commd4, Zfp281, Fli1, Gcat, Gtpbp2, St8sia1,
Ern1, Med23, Trmt5, Mtmr12, Dip2b, Minpp1, Aldoart2, Mybph, Adarb1, Med7, Foxp1, Tle4, Ncapg, Slc1a5, Islr, Fam199x, Kyat1, Fnip1, Igfals, Iqschfp, Ippk, Rsbn1, Serpina3m, Arl6ip6, Rragb,
Nfxl1, Bahcc1, Sh3gl3, Fer, Paf1, Nav2, Zranb1, Ezh1, Ppip5k1, Ifngr2, Ibtk, Aldh7a1, Sap30, Pgs1, Bbip1, Emc6, Osbpl11, Mto1, Ralbp1, Itch, Gbp7, Tgfbrap1, Dok4, Arl4a, Nat8f5,
Smpd2, Nfatc2, Cluh, Sft2d3, Cd79a, Runx1, Ikbke, Mboat2, Mpeg1, Uaca, Cldn12, Haus6, Gmds, H2bc4, Mettl16, Ttc7, Eif1ax, Derl2, Zc3h6, Ctsf, Rgs3, Hykk, Abhd5, Mtif2, Azgp1,
Fbxl6, Iyd, Ubr1, Abl2, Hsd17b6, Rbm14, Nanos1, Lrig3, Zfp748, Ca3, Nagpa, Tnrc6b, Fbxo45, Slc25a42, Fgd6, Pgp, Pik3ip1, Lpp, Stard5, Ostm1, Cldn2, Pop4, Sec16a, Cerk, Elmod2,
Tmc8, Sema4g, Gclm, Zfp592, Ilrun, Zmiz2, Cd28, Eml6, AU018091, Gimap9, Scn1b, Sh3d19, Slc4a1ap, Zfp518b, Hgs, Jph2, Cgn, Tnfrsf18, Rmc1, Atxn1, Mier3, Myo6, Patz1, Plcxd2, Nup133,
Ttc19, Hgf, Ednrb, Kif18a, Mrpl37, Pex26, Galnt2, Stx17, Mospd1, Slc25a46, Rbm33, Mindy1, Dlg5, Cxcr3, Asf1a, Rabgef1, Pik3r1, Syne3, Megf9, Uba6, Snap29, Nsun4, Kbtbd11, Zfp654, Nbeal1,
Cenpi, Cyp2j5, Acox2, Edc3, Btg2, Elf4, Gm8369, Zbed6, Ccdc25, Glcci1, Egln3, Fgf2, Rmdn2, Pcnx4, Myo18a, Zfp41, Zfp346, Zfp292, Klhl28, Fhip2a, Ipmk, Arl5b, Zfp217, Faap24, Dlc1,
Sh2b1, Glrx5, Mis12, Reep4, Asb2, Wipf2, Cyp4v3, Btbd8, Nup37, Ints10, Gmip, Creld1, Nek7, Gstcd, Yod1, Chsy1, Rfc2, Ctnnbip1, Selenoi, Tcf7l2, Sidt2, Galnt12, Ints6, Sla, Tmt1b,
Pros1, Ky, Frrs1, Rb1, Spry1, Ptpn4, Klhdc4, Ppp1r3f, Gprin3, Pim3, Fbxo8, Fbrs, Prtg, Zfp710, Pan2, Pdk2, Dgat2, Zcchc14, Nbl1, Cyp4a14, Sowahc, C1galt1c1, Zfp248, Pou2f1, Pmepa1,
Naprt, Ppp4r3b, Stxbp2, Gimap1, Spen, Mcmbp, Sobp, Mfsd12, Adhfe1, Tmem19, Zfp24, Sft2d1rt, Tex10, Slf1, Ms4a6b, Zfyve1, Tubd1, Mtmr14, Map3k14, BC016579, Dyrk1b, Enox2, Tmem143, Gne, Hal,
Mrs2, Zfp236, Ttn, Tpcn1, Cdc37l1, Pold3, Mad2l2, Tmem245, Icmt, Lpcat1, Pi15, Pitpnm1, Klhl3, Cmtm6, Gfi1, Coasy, Nup214, Hmgcs2, Tex15, Casq2, Alms1, Bet1l, Fyco1, Eeig1, Ints4,
Dnaja4, Map4k1, H1f5, Brd7, Lbr, Tet2, Slc7a2, Creb3l3, Ppp1r13b, Slc28a2b, Med1, Dcaf12, Tgfbr3, Col25a1, Npc1, Btbd7, Cyp2c50, Xrcc4, Rftn1, Fcho1, Vrk2, Lats1, Dlg1, Rexo1, Yes1,
Kcnk7, Maml1, Ankrd49, Thumpd3, Cth, Tacc1, Dipk2a, Zdhhc21, Plk3, Ttr, Evi5, Paqr8, Prpf4, Slf2, Paqr9, Gys2, C8a, Slc22a7, C3, Chrng, Sytl2, Arhgef12, Coq8a, Irf2bp1, Bri3bp,
Tpst2, Lage3, Lgr4, Kat6b, Yipf2, Dsp, Pgap1, Eef1ece2, Slc38a9, Slc25a37, S1pr4, Cog5, Arhgef6, Brpf1, Tns1, Pxk, Rasa2, Sgo2a, Fahd2a, Zfp386, Slc35c1, Cnot4, Sec24b, Rab22a, Atp2b4,
Zap70, Aagab, Gpn2, Rad18, Zfp280d, Ccnc, Edem1, Il1rap, Sfrp2, Fads6, Nfatc2ip, Dimt1, Kctd12, Zfp46, Ubr2, Uspl1, Hdac6, Iqgap2, Usp46, Spint2, Klhl12, Flt3l, Unc45b, Tab1, Pop1,
Pepd, Zbtb38, Kif13b, Med14, Hltf, Sos1, Kmt2b, Ppp2r1b, Zfp948, Fgfrl1, Stim2, Exosc3, Focad, Upf2, Plagl2, Smad5, Shank3, Nemf, Klhl25, Rmp64, Slc38a3, Hs3st1, Prkag3, Zfp282, Cramp1,
Chpt1, Ctnnbl1, Asxl1, Mical1, Dtl, Emc1, Ncf4, Smurf1, Lancl2, Csrnp1, Notch1, Shkbp1, Ttc39c, Aqp11, Stambpl1, Arhgap17, Hgd, Spata6, Tomm40l, Orc3, Ftcd, Klf13, Slc30a5, Popdc1, Spred2,
Pik3c2a, Chrnb1, Psmd10, Sema6d, Supt3, F5, Zdhhc15, Mboat1, Med25, Nup98, Cyld, Plekha8, Rnf168, Klhl42, Sgk3, Cnr2, Ss18l1, Tbl2, Ptdss1, Srgap2, Kcnip2, Zfp456, Pias1, Arrdc4, Pax7,
Furin, Acbd5, Kif15, S1pr1, Cux1, Zfp646, Il17ra, Tbc1d31, Dennd4b, Cul5, Slc13a3, Pim2, Ccn4, Ces1f, Cap2, Ddx20, Etfdh, Mettl21c, Hivep3, Prmt2ip, Fam171a2, Golga4, Gan, Tram2, Gpr161,
Prr12, Bod1l, Lrrc8c, Kmt5c, Zfp280c, Rel, Skp2, Map3k20, E130308A19Rik, Rbm48, Cdc40, Sox9, Atp1a2, Tmcc1, Ecd, Pole, Knl1, Fat1, Gnmt, Traf6, Rubcnl, Farp2, Pomgnt1, Adrb2, Rprd2,
Pacsin3, Fcsk, Pals1, Mllt10, Tmem248, Abca8b, Kctd18, Nacc2, Epg5, Gas2, Snx16, Wdr75, Bcl2, Inpp5b, Pogk, Kmt2c, Pi4k2b, Ugt2b1, Edem2, Abcb6, Krit1, Dnajc18, Lama5, Nckap5l, Igf1r,
Eif2b4, Eif2b2

Targets supported by HITS-CLIP, Luciferase Reporter Assay (1):
- Angptl4 (angiopoietin-like 4)

Targets supported by HITS-CLIP, RNA-Seq (1):
- Ror1 (receptor tyrosine kinase-like orphan receptor 1)

Targets supported by HITS-CLIP, RNA-Seq, sRNA-Seq (3):
Col3a1, Psd3, Nrep

Targets supported by HITS-CLIP, qCLASH (13):
Git2, Zfp622, Med13, Kif20b, Nfia, Cdk6, Dusp2, Gga3, Tmem38b, E2f8, Tnrc6a, Atxn3, Dgkd

Targets supported by HITS-CLIP, qCLASH, sRNA-Seq (15):
Ppic Gnptab Slc25a36 Tcp1 Serinc3 Dvl2 Atp5f1b Zfp91 Ccdc88a Rrm1 Pabpc1 Slc7a5 Atl3 Nsd1 Thoc7

Targets supported by HITS-CLIP, sRNA-Seq (2130):
Peg10 Gna12 Oxct1 Ppt1 Nxf1 Sdc1 Armc8 Pxdn Hectd4 Mapk6 Camk2d Paip2 Slc6a6 Psmd3 Tmed1 Emp3 2310022B05Rik Atp5f1c Abca3 Dst Iars1 Men1 Pigk Mapre2 Anxa5
Pias2 Atf2 Vdac2 Srsf2 Taok2 Denr Nfe2l1 Myof Rab6a Xrcc6 Myh10 Asah1 Parva Ipo9 Brd8 Pja2 Hbs1l Gxylt2 Csk Blmh Dgkz Zfp207 Aars1 Lin7c Gtf2a1
Pdpk1 Gja1 Yipf3 Cnn2 Yipf6 Ogfr Vcam1 Mfn1 Ap1m1 Alkbh5 Efr3a Mtmr6 Atp6v0a1 Sin3a Serf2 Tmem41a Cnih1 Faf2 Arpc2 Ndufb2 Mkrn1 Tppp3 Cast Smarcc1 Slc9a6
Slc25a17 Hspd1 Ptpn12 Ppp2r1a Cherp Ptpa Pde4dip Washc5 Gpc4 Wdr37 Pkdcc Gak Etv5 Llgl1 Mgat1 Slc9a9 Vim Ulk2 Trafd1 Srpk1 Mib1 Ddx42 Stt3a Cd47 Tm7sf3
Dpysl3 Nes Nedd9 Hdgf Srsf10 Polr2a Csnk2a1 Rasa1 Gabarap 9530068E07Rik Tmem183a Parvb Itgb5 Chd9 Hexa Ncbp1 Arf4 Vps25 Gnpat Prkaca Cmtm3 Plk2 Dusp6 Olfm1 Psme4
Adam12 Syt1 Eif3i Rala Usp8 Arfgap1 Matcap1 Mrpl43 Sipa1l2 Cap1 Slc43a3 Atp5me Trim35 Mrpl52 Cisd1 Srsf7 Phldb1 Bnip3 Kctd20 Amz2 Tpx2 Fchsd2 Prpf19 Adh5 Nop10
Herpud1 Niban2 Dnajc8 Eif5a Ube2z Cs Rrn3 Cpd Mtch2 Usp33 Csnk1d Kdm5b Chordc1 Trim44 Katna1 Gtf3c1 Otub1 Cnot6 Top2b Ywhaq Abcc5 Zc3hav1 Adgrl3 Itm2b Mcl1
Pafah1b2 Npc2 Hnrnpul1 Ndufs4 Tmem65 Mdm4 Myo1c Mprip Zyg11b Nmd3 Mbd5 Dda1 Atp5pb Ly6e Rtn4 Lrrc58 Fkbp5 Adss2 Hyou1 Zfp644 Camsap2 Marchf6 Osbpl9 Larp7 Prkra
Slc35b2 Pgd Jak1 Epm2aip1 Ddx21 Actn1 Gbf1 Ankrd40 Ywhae Nup88 Gpc1 Fkbp10 Zmynd8 Dhx15 Aurkb Slc38a2 Myadm Tmem184b Lrig1 Ppm1a Scyl2 Cyth3 Mpc2 Pex5 Vps26a
Pdgfrl Spast Hspa4 Rnd3 Zeb1 Sptbn1 Rbbp7 Drosha Tab2 Col4a2 Lrrc17 Sppl3 Snx9 Tm9sf1 Cul4b Cd200 Tes Golm2 Gaa Smarca5 Gls Ephx1 Srsf3 Loxl2 Rlim
Bmpr1a Ipo5 Nup62 Snx2 Cnot9 Jarid2 Rabl6 Pak1 Strn4 Bcl2l1 Prkcd Nav3 Plod3 Ncdn Nxn Nrn1 Dars1 Hspa9 Dpysl2 Scaf11 Srp72 Ndrg1 Plcg1 Dvl3 Casp2
Rac1 Gng12 Tmeff1 Ankrd17 Srrm2 Gbp2 Sec61a2 Dkc1 Zcchc24 Fads1 Ncoa7 Alg10 Arf6 Prcc Agpat4 Rbm17 Qsox1 Inf2 Klhl9 Arhgap12 Psma3 Atp6v1c1 Ykt6 Wasf1 Aldoa
Sbno2 Ugcg Ddx52 Ube2c Purg Ccdc47 Tm9sf3 Gnb1 Psmb4 Jdp2 Hmbox1 Dnajc10 Rap1b Calr Copg1 Ap2s1 Pdha1 Zfr Smarce1 Zyx Plekha1 Arhgap35 Zswim8 Traf4 Cnot7
Mob1a Zmym4 Nsun2 Marcks Socs5 Coq9 Sptan1 Raf1 Dcun1d3 Gnaq Bnip2 Urod Alg2 Atp2b1 Supt6 Tuba4a Pdia5 Ubr3 Tubb6 Trrap Gyg1 Grcc10 Ptp4a2 Cdc16 Ptk2
Canx Pclaf Mob4 Aopep Ier3 Ubap2l Nr3c1 Alas1 Rb1cc1 Ergic2 Onecut2 Rbm6 Tubb2a Topors Wnk1 Prune2 Ttc5 Suv39h1 Dhx38 Nelfb Pum2 Prkacb Mga Col5a1 Azin1
Eif2s2 Nckap1 Idh2 Mfsd1 Mrfap1 Slc75a1 Dlgap4 Ndufa9 Cdc37 Cracd Cul1 Cdk5r1 Reps1 Ppp1cb Eloc Riok3 Rdh11 Snx8 Nav1 Rbm25 Coro1a Mrpl12 Sgtb Grk6 Nbr1
Uba1 Erp44 Samhd1 Cul3 Tcf12 Ube4b Tpp1 Rpl5 Rrbp1 B3gat3 Zfp36l1 Stx7 Tln1 Ttc3 Acsl3 Wdr33 Ptprs Eif3l Rabggtb Csnk1e Hnrnpdl Fndc3b Tspan5 Use1 Ripor1
Ctr9 Srebf1 Fzd2 Sf1 Noc2l Smarcb1 Ece1 Gid8 Rab5c Kras Tef Eif6 Cdt1 Uhrf2 Atrx Cept1 Sgcb Mdh1 Crip2 Ralgapa1 Ugp2 Hnrnpm Maged1 Rnf38 Slc35e1
Naa50 Etfa Edc4 Slc25a51 Dhx30 Plxna1 Cul2 Hsph1 Cpsf7 Comt Srsf1 Gtf2h5 Prpf40a Gltp Alad Psma4 Ints11 Lgals8 Dab2 Tpr Arl6ip1 Arl1 Slc66a2 Cul4a Smarca4
Larp4b Fkbp1b Ip6k1 Nusap1 Cpeb4 Xbp1 Arhgap29 Tprg1l Prdx4 Surf4 Sbk1 Ptbp2 Necap1 Kif5b Kpna3 Ajuba Msh6 Esyt1 Mark3 Ehd1 Exosc2 Limk2 Fbln2 Mgat4b Eif4g1
Srf Entr1 Rbm22 Bsg Rbm18 Pcm1 Nup153 Cog4 Septin11 Clasp1 Gpx1 Fbxo11 Xpo1 Actr2 Hacd3 Get1 Fis1 Cd81 Tmsb10 Lamb2 Bzw1 Map7d1 Usp47 Igf2r Slc38a4
Lpcat3 Pdia4 Nasp Ints3 Ezh2 Mgp Klf6 Mkln1 Nab2 Flii Epb41l2 Flywch1 Rab4b Ylpm1 Gm57857 Cdc42 Nup85 Snrpd2 Mmd Msl1 Rack1 S100a10 Psip1 Tmem14c Sec61a1
Nf1 Acin1 Zmiz1 Pacsin2 Usp7 Mtbp Eif2b5 H4c4 Sdcbp Tmub2 Pmvk Tmem167b Nktr Marveld1 Pdxdc1 Eif4g2 Map2k4 Fmnl3 Birc6 Emc10 Arl6ip5 Ap2b1 Ncor1 Dctn6 Ctsl
Gspt1 Rnf10 B4galt1 Sun2 Atg12 Sf3b2 Eif3k Sp1 Epn1 Nrp2 Rabgap1 Fasn Mta1 Gdi2 Sec23b Nucb1 Ubl5 Morf4l2 U2af2 Kdm5c Ski Nras Pttg1ip Arhgap5 Txnrd1
Med21 Ahcyl2 Jpt2 Smc4 Nid1 Wasf2 Fkbp1a Cd44 Eprs1 Dhx16 Hif1a Tmem63b Lrrc41 Scap Fbxl19 Retreg2 Wdr1 Bak1 Clip2 2510009E07Rik Tsc22d3 Rpa1 Nono Ptp4a1 Sc5d
Erp29 Gtf2b Tecr Pitpna Myo9b Snai2 Cwc15 Ppp6r1 Kif20a Zdhhc17 Rap1gds1 Madd Ap2a2 Chd4 Rraga Anapc16 Kif2c Gosr2 Rplp1 Osbpl8 Slc25a5 Alkbh8 Ube4a Myo5a Gde1
Tnpo2 Pten Yipf5 Dync1i2 Ccdc186 Rapgef1 G3bp2 Cul7 Por Clu Cdk11b Snx1 Lrp12 Ybx3 Clk1 Vps26b Tcof1 Atxn7l3 Serbp1 Mapk1 Gtf2f1 Ndufc2 Mtmr2 Col5a2 Stt3b
Chp1 Slc39a6 Rab11a Calm1 N4bp2l2 Ppil2 Hdac2 Zmynd11 Rpl22 Marchf7 Vps41 Actn4 Cbx7 Amotl2 Paip1 Ctdnep1 Mknk2 Arih1 Rab2a Mapk8 Atp6ap2 Stau1 Atp2a2 Tmem33 Kdm2a
Ssrp1 S100pbp Brd4 Sestd1 Cyc1 Rabgap1l Cnot1 Trappc8 Nrbp1 Lmf2 Pacs2 Vps35 Prkar1a Slc17a6 Hspa4l Lsm14b Cdon Dcun1d4 Col4a5 Ston1 H2-D1 Ptprk Amfr Serinc1 Ube3c
Igsf3 Fyttd1 Plekhb2 Amot Rab5a Atp1a1 Hmgcr Yif1b Clcn5 Stag2 Hs6st1 Insig1 Naa12 Zfp106 Nfkb1 Ube2j1 Clcn7 Oxr1 Rps20 Ebp Drg2 Zfp638 Cdkn1b Cyp51 Gng2
Akr1a1 Eef1a1 Rab24 Slc39a7 Pkd2 Clptm1 Agpat1 Klf7 Acly Ptpn23 Ak3 Ythdf1 Tbc1d20 Akt3 Kidins220 Bdh1 Sars1 Arpc5 Fmr1 Vezt Capn1 Apc Tbc1d14 Tmem234 Ccm2
Dcaf7 Trim37 Pik3r3 Chchd3 Arhgef2 Rbm8a Sec23a Plxnb2 Rnf130 Nampt Cdc34 Ube2h Tcf20 Rab6b Tnc Anapc1 Egln2 Prmt5 Dnajb1 H3f3b Prdx2 Ehmt2 Snrk Arpp19 Cers5
Crk Nme1 Scfd1 Rplp0 Brd1 Cpne3 Cct8 Sec14l1 Hnrnpl BC005537 Ndst1 Atad2 Apbb1ip Gsn Prkca Ctnnb1 Selenot Scarb1 Atp2c1 Serpinf1 Etnk1 Mat2b Anapc2 Srpra Csnk1g2
Atad1 Rnf146 Pik3cd Atp6ap1 Stk38 Nmt1 Cavin1 Nap1l1 Git1 Tnks Gmfb Ppp6r3 Fyn Tmpo Pdcl3 Ablim1 Mrps18b Numa1 Ptpn11 Adcy6 Ddx56 Nub1 Cacna2d1 Dnajc13 Mat2a
Supt5 Serf1 Dhcr7 Pdhb Dynll2 Acaca Pls3 Mmp2 Lamc1 Erg28 Rnf11 Cggbp1 P4ha1 Nup188 Tsg101 Ranbp2 Wbp1l Ik Csnk1g3 Ank Fto Specc1l Nde1 Msn Calu
Slc7a1 Macf1 Prepl Hnrnpk Eif1ad Ppp1r8 Dhx58 Flnb Ppig Lamp1 Timp3 Atxn2 Wars1 Usp3 Laptm4a Ttyh3 Igtp Sh3pxd2a Ggnbp2 Scpep1 Chchd1 Nudt3 Tgfb3 Slc35a4 Slc37a3
Fbh1 Ipo4 Nelfcd Rbm39 Ecpas Smim14 Dclk1 Retreg3 Hnrnpu Atp5pf Rad9a Ephb3 Kpna1 Rfc1 Tmem43 Ankrd46 Sf3a1 Zfp532 Elp3 Med8 Mapk14 Pbxip1 Kdelr1 Trim3 Zdhhc9
Slc48a1 Tns3 Bcap31 Fam234a Plk1 Tmed9 Synj1 Hsd17b12 Klf3 Sema3d Stat3 Eml4 Gsk3b Cpe Erc1 Ube3b Fam168b Eif4h Gnl2 Becn1 Dhx40 Smarcc2 Fgfr1 Lasp1 Ptgfrn
Tjap1 Tnks2 Dgcr2 Dpp8 Ssr3 Ttbk2 Relch Rc3h2 Vps53 Tpm3 Gpt2 Uap1l1 Ap1s2 Trpm7 Agps Prkd3 Snx4 Akap9 Nup58 Cotl1 Snrpb Cdc42bpb Kif2a Adam10 Pfdn2
Usp32 Tcerg1 Fkbp4 Uhmk1 Kctd17 P3h1 Nebl Lars1 Kif21a Zc3h11a Atf5 Clns1a Osbp Vcan Crbn Tgfbi Ppm1g Ghitm Xtbd1 Irf1 Smap1 Commd1 Aco2 Bcl10 Tdrd7
Trak1 Mien1 Ccnl2 Gchfr Postn Sh2b3 Klc2 Son Tacc3 Myh9 Poldip3 Clcn3 Nfic Ahsa2 Spart mt-Nd4 Gtpbp1 Brwd1 Pmp22 Extl3 Tbcd Tardbp Rtn3 Lgmn Cyfip2
Ddr2 Col1a1 Lrrc42 Cyb5b Exosc10 Cdkn2d Psmb7 Cbx5 Zdhhc2 Aplp2 Mapre1 Panx1 Cyb5r3 Prkag1 Psmd11 Septin7 Add1 Psat1 Kctd5 Snca Tmod3 Oat C1qtnf6 Mtdh Swi5
Scamp3 Eps15 Klhl22 Scp2 Smc1a S100a13 Ncapd2 Atp5mc3 Gnl3 Arfgef1 Ywhah Phf20 Rsrc2 Cnot2 Il6st Eif3m Ddit4 Ubtf Ddx3x Glyr1 Fam120a Atp6v1h Psmg2 Csnk2a2 Cdipt
Smg7 Ncstn Opa1 Glmp Tmtc2 Tfrc Araf Uba2 Uap1 Snd1 Cpsf3 Slc25a4 Stat6 Hadh Cxcl12 Bag6 Plec Rnf19b Itgb1 Chmp5 Ech1 Lix1l Kif3c Cc2d1a Snw1
Pml Alcam Mrpl10 Pcyt2 Prkar2a Tcp11l1 Elovl6 Slc38a1 Sdha Cand1 Bcl9l Sdc4 Mki67 Arcn1 Lims1 Rhoq Gdi1 Tbpl1 Mdm2 Huwe1 Foxk2 Uqcrc1 Col6a2 Itga7 Atxn10
Col6a1 Cep170 Ctbp1 Cnot12 Scrib Znhit1 Mtmr9 Txndc5 Hnrnpa2b1 Sh3bgrl Adar Eva1b Nap1l4 Limk1 Fem1b Khdrbs1 Tmem87b Fstl1 Cdca4 Frmd4a Rpn2 Prpf38b Farp1 Golph3 Diablo
Gnai2 Phf2 Usp9x Nlk Plekho1 Mfn2 Hadha Man2b1 Bcas2 Gnb4 Ak2 Ppp1r12a Rab18 Yars1 Ccdc80 Plaa Lsm4 Gipc1 Samd8 Eif2s3y Afdn Ddx19a Psmd14 Zdhhc5 Amdhd2
Papola Cct2 Dld Abcf1 Col8a1 Cct3 Srsf6 Slc44a1 Daam1 Nbdy Aff4 Chfr Fn1 Trip12 Brd3 Tsc22d1 Aff3 Ssbp2 Wdr43 Dctn1 Cdc27 Arf1 Ssb Itsn1 Eif4ebp2
Zc3h7b Psmb6 Galk1 Wsb1 Prrc2c Col5a3 Phf10 Pdgfrb Reep3 Zmym2 Sgpl1 Ube2m Luc7l Nf2 Nipsnap3b Bms1 Thbs1 Kdm1a Emb Smim7 Psmd13 Cfap36 Hnrnpul2 Tex264 Clta
Stx12 Scd1 Ctcf Psmd1 Mmp14 Trim28 Sfxn1 Slc25a24 Cbx6 Coro1b Strap Trak2 Aamp Gatad2a Cd82 Ndufb8 Eloa Phf5a Abhd16a Ap1g1 Faxc Fam53c Zfand3 Mest Cse1l
Adipor2 Twsg1 Dnajb12 Pcbp2 Arhgdia Lsm14a Capzb Psmd12 Ddx50 Ube3a Mlec Wdr6 Psap Olfml2b Cspp1 Tlk1 Matr3 Top2a Csnk2b Bnc2 R3hdm2 Mpv17 Glg1 Ireb2 Tspan4
Ndufb9 Nek9 Txnip Vdac1 Stk39 Pigt Eif5 Fxr2 Prkci Syngr2 Klhdc3 Lcor Jmjd1c G3bp1 Cops2 Csnk1g1 Capn6 Col1a2 Tnfrsf1a Idh3g Rdx Mink1 Ndufs1 Btf3 Psmc1
Clip1 Bmpr2 Sec31a Zfp664 Drg1 Psma1 Arl8b Dbf4 Pdlim7 Cic Slc38a10 Tm9sf2 Mtmr4 Evl Galnt1 Spop Mcm7 Acsl4 Myo9a Gpat4 Ralgapb Cript Sf3b3 Fbn1 Inpp5f
Tspan13 Cct7 Sdhb Polr2g Appbp2 Arnt Nicn1 Atp6v0d1 Agfg1 Strbp Atp13a3 Timm8b Spp1 Apex1 Bgn Serp1 Ddx6 Taf6 Spock2 Ankfy1 Tspo Lamtor4 Elovl1 Lnpep Chtf8
Fubp1 Ssna1 Wipi1 Cat Ddx1 Pip4k2b Eps15l1 Dynlt3 Rigi Nol4l Cars1 1810055G02Rik Arf3 Gnai3 Ext2 Ddx5 Cers2 Pdlim5 Eif3b Fam32a Pbrm1 Vasn Raly Rnf41 Atp6v1a
Med28 Tnik Idh1 Sf3b1 Itga6 Reep5 Scd2 Crim1 Adipor1 Dnajb11 Lap3 Hmgn3 Ppp1r21 Igfbp4 Thrap3 Eif4e Exoc3 Vwa5a Tpp2 Suz12 Capza2 Phip Ccnb2 Tnrc18 Ptpn3
Ypel3 Actb Kif11 Fbxo25 Itgav Cpt1a Ccng1 Rev3l Upf1 Kat7 Aifm1 Coro1c Khsrp Arl8a Ndfip2 Smchd1 Cmpk1 Slc25a11 Notch2 Cpsf1 Myc Mthfd2 Csde1 Tfg Col11a1
Bclaf1 Shtn1 Dip2c Esyt2 Mtch1 Tmbim4 Ppp3r1 Eri3 Fubp3 Prc1 Stx5a Mex3c Srp14 Vps13a Fsd1l Trpc4ap Adam19 Fbxw11 Spry2 Zfp512b Rapgef6 Pabpn1 Agap1 Eml1 Abcd3
Lpgat1 Amotl1 Ebf3 Pex19 Far1 Ckap5 Hnrnpd Sbno1 Itfg1 Tkt Acadvl Wdfy3 Tnpo3 Septin6 Arpc1a Rnf214 Pnn Sbf2 Flnc Cltc Pdk3 Eif1a Flna Ei24 Itm2c
U2surp Tuba1b Rhot1 Ipo7 Esd Nipsnap2 Apbb2 Cdk4 Kdelr3 Mrpl15 Pld3 Utp3 Pcdh7 Pdcd6ip Mblac2 Irgm2 Sfxn3 Ube2o St6galnac6 Luc7l2 Vamp3 Ccs Loxl1 Akirin1 Strn3
Ythdf3 Tspan31 Lman1 F3 Ago2 Picalm Erbin Pkia Tor1aip2 Zfp318 Snrnp200 Abcf2 Plgrkt Rnf4 Ppp1r18 Cdkn1a Cbfb Eif2s1 Impdh1 Ss18 Ppp4r2 Prmt1 Kifap3 Eftud2 Metap2
Map2k3 Lrrc59 Rab1b Rpn1 Prpf6 C1s1 Pgm1 Col6a3 Inpp4a Smad2 Snrnp27 Eno3 Cplx2 Psmc6 Ubqln2 Mgrn1 Atp5mk Tm9sf4 Ppib Tram1 Atp11a Rnasek Fnbp1l B230219D22Rik Nsf
Map1lc3b Smc3 Igfbp6 Dlat Lrp1 Egr1 Sdc2 Pnrc1 Hmgcs1 Trim32 Vcl Ganab Aimp2 Dcun1d1 Fzr1 Pdcd10 Tanc1 R3hdm4 Grk2 Higd2a Acot9 Sh3glb1 Ccser2 Col4a1 Rab12
B2m Prrx1 Parl Wdr26 Rbx1 Tspan3 Sin3b Slc39a1 Masp1 Srebf2 Tmem147 Slc3a2 Sf3b6 Sdf4 Mrps23 Exoc4 Shoc2 Ndufb6 Tnfaip1 Josd1 mt-Co1 Dctn3 Gtf2i Mcts1 Cct5
Srp68 Slc50a1 Tcirg1 Adprh Ank3 Pdgfra H1f0 Rnase4 Cdc50a Usp19 Ppp3cb Supt16 Parp3 Pygb Zmym3 Mast2 Taf1 Kif1b Chmp2a Pkn2 Wac Slc16a7 Eci2 Slc20a1 Uck2
Timp2 Adgra2 Axl Ice1 Dync1li2 Ptprf Tbcb Ubxn4 Lmna Mtpn Shmt2 Cfap20 Ccni Raph1 Fh1 Fbln5 Mroh1 Ccar1 Eif4e2 Ostc Srgap3 Adam9 Ip6k2 H1f2 Ube2d3
Ccdc28b Man2a1 Nfatc3 Smap2 Hspa14 Ranbp3 Eif1 Bltp2 Ltbr Ahsa1 Pea15a Rbm4 Usp14 Sf3a2 Anapc4 Nptn Pip5k1a Gtf3c6 Sec24d Dnaaf9 Pds5a Ogt Tmem59 Bcat1 Emp1
Pafah1b1 Stam Nmt2 Tbc1d9b Atp8a1 Prpf3 Ankrd11 Msl3 Ptgr3 Ubfd1 Ahcyl1 Mff Agrn Lypla1 Nisch Neo1 Polr2b Lrrfip1 Cdk17 Gapvd1 Imp3 Get4 Dag1 Mapkap1 Uba3
Sh3bgrl3 Zfp706 Zfp36l2 Micos10 Akap11 Mcm3 Vps4b Rnf213 Plin2 Saraf Eif3c Ubr4 Camk2g Mov10 Rbfox2 Cep120 Bax Ndufv1 Rad23b Hdgfl2 Tlk2 Spry4 Glud1 Shisa5 Ppp2r5c
Tax1bp1 Zfp445 Atp6v0b Dnajb6 Lifr Ywhag Micu3 Vars1 Sec63 Trib2 Ankrd50 Dap3 Ehd2 Cdk16 Nsd2 Txndc17 Fnbp1 Ric8a Tmem132a Cldnd1 Ppp2r2a Tmem9 Chtop Prkab1 Map6
Hspg2 Ltbp3 Hdlbp Mmadhc Hk1 Nrdc Fscn1 Dnajb2 Usp34 Macroh2a1 Nup205 Eif4enif1 Nomo1 Dhrs1 Odc1 Papss1 Nipbl Tmx1 Ist1 Copz1 Cmas Rars1 Pank3 Sec24c Hars1
Dhcr24 Mdc1 Ctsa Grb14 Hnrnph1 Calm3 Ewsr1 Basp1 Rab1a Eif3d Tpm4 Sptlc2 Tcf25 Cdc42se1 Micu1 Bltp1 Pcx Pola1 Prrc2b Prdx1 Nucleolin Uso1 Rab14 Ubac1 Ablim3
Psen1 F2r Msrb3 Degs1 Lrpprc Ctdsp2 Paics Ect2 Timm9 Anapc5 Pfkm Ppp1ca Mllt11 Ugdh Ppfibp1 Eif2a Mta2 Plrg1 Caprin1 Tusc2 Rnh1 Hcfc1 Actr3 Lmbrd2 Efna5
Tubb5 Taok1 Lamp2 Chd8 Atp6v1b2 Rere Spryd3 Vgll4 Ndufv2 Ola1 Rcn2 Bin1 Atp5if1 Gabbr1 Dnmt1 Tpbg Mid1ip1 Wbp11 Mrpl45 Kpna6 Cnbp Ctnnd1 Pitpnb Eif4a2 Xrn2
Cox6a1 Ivns1abp Csnk1a1 Copb1 Prdx3 Ap3b1 Scamp5 Crkl Slc25a3 Clic1 Nucks1 Prnp Lrp6 Ptprd Anp32a Xpot Mapkapk2 Wdr82 Ppme1 Ccdc127 Chaf1a Sod1 Nploc4 Pcyox1 Jup
Wwtr1 Ppp3ca Tmx4 Rps6ka3 Anxa7 Kif1c Pmpca Ccdc50 Herc1 Hbp1 Ssr2 Ahnak Vapa Tanc2 E2f1 Enpp2 Smad4 Elp5 Dock11 Ubqln1 Ptbp3 Ktn1 Setd7 Smc2 Sort1
H2-K1 Copa Npepps Dnm1l Xpnpep1 Vapb Dicer1 Ucp2 Piezo1 Ilf3 Mmp15 Hdac5 Etf1 Dnajc5 Pdia6 Ogdh Clasp2 Eif5b Tspan17 Sec22b Cyb5a Mrpl32 Cav1 Scyl1 Fam91a1
Sacm1l Arf5 Coro2b Mcrip1 Col12a1 Atxn2l Banf1 Cpsf6 Blcap Rab35 Anxa2 Atp5f1a Nars1 Dapk1 Larp1 Rabep1 Ube2q2 Cd164 Mrpl28 Rbm5 Rufy2 Sord Nup93 Dlst Luc7l3
Cops4 Hat1 H2-Q4 Ergic1 Map3k7 Cyba Mtmr3 Dennd5a Pdzd11 Dazap2 P4hb Cdk1 Kpnb1 Wiz Ndufa8 Fut8 Mthfd1 Atp8b2 Trp53inp2 Actr10 Slc44a2 Rabac1 Desi1 Usp4 Prpf8
Hp1bp3 S100a1 Dcun1d5 Rpl15 Ddb1 Bop1 Maged2 Dzip3 Sh3kbp1 Hectd1 Rsu1 Daxx Kmt5a Maoa Acss2 Mbtps1 Idh3b Syncrip Midn Ctnna1 Dync1h1 Sel1l3 Arfgap3 Ppp2cb Psmb2
Ndufa2 Adissp Cdc42bpa Errfi1 Hip1 Pgls Dhx9 Irgm1 Psme3 Tomm70a Mef2a Sfpq Abhd4 Fermt2 Dusp3 Ldlr Rimoc1 Fosl2 Farsb Atp1b1 Ddx17 Klhdc10 Utrn Slc2a3 Acot7
Wdr13 Map4k4 Nufip2 Vps13c Vmp1 Nedd4 Rps16 Herc2 Grsf1 Fbxo21 Bcl2l13 Uqcrfs1 Cdca7 Sptbn2 Urm1 Elp1 Snx17 Aacs Ano10 Skic2 Dab2ip Nop56 Map4 Puf60 Gnas
Ctdsp1 Abce1 Sucla2 Ankrd13c Rcc2 Phf3 Akap6 Elovl5 Pnrc2 Ap1b1 Uqcrc2 Cct4 Ccna2 Dcaf6 Hnrnpr Nsd3 Tpm1 Gars1 Ddx24 Slc25a1 Twf1 Klhdc2 Atxn7l3b Net1 Grina
Lamtor1 Aebp1 Slc4a2 Trib3 Ldha Pam Bace1 Ppp2ca Xpr1 Setd5 Timm17a Ube2q1 Mycbp2 Vps16 Abl1 Spag9 Nck1 Itga5 Hint1 Sun1 Sqle Kdelr2 Ppip5k2 Actl6a Cdk2
Cd276 Gpi1 Eef2 Ifrd1 Pfkl Txn1 Lmnb1 Senp6 Maz Sfswap Usp15 Gtf2e2 Kifbp Tapbp Ubr5 Tmem98 Tra2a Zfp871 App Nop2 Tmed4 Ngdn Gpbp1 Pum1 Hspa5
Tcf4 Slc2a1 Wdtc1 C1d Fgf7

Targets supported by Luciferase Reporter Assay (2):
- Loxl4 (lysyl oxidase-like 4)
- Pdgfb (platelet derived growth factor subunit B)

Targets supported by RNA-Seq (4):
- Pcdhga1 (protocadherin gamma subfamily A, 1)
- Areg (amphiregulin)
- Gm50388
- Gm44502 (predicted readthrough transcript (NMD candidate), 44502)

Targets supported by qCLASH (8):
- Rab11b (RAB11B, member RAS oncogene family)
- Chml (choroideremia-like)
- Vmn1r55 (vomeronasal 1 receptor 55)
- Ifi30 (interferon gamma inducible protein 30)
- Zfp830 (zinc finger protein 830)
- Cd69 (CD69 antigen)
- Rpl14 (ribosomal protein L14)
- Hmgb2 (high mobility group box 2)
